Organism: Mus musculus
Source: miEAA, miRPathDB GO Biological process mature

microRNAs (12):
mmu-miR-135a-5p, mmu-miR-135b-5p, mmu-miR-23a-3p, mmu-miR-23b-3p, mmu-miR-34a-5p, mmu-miR-34c-5p, mmu-miR-449a-5p, mmu-miR-449b, mmu-miR-449c-5p, mmu-miR-511-5p, mmu-miR-532-5p, mmu-miR-582-5p

microRNA set: positive regulation of cytokine-mediated signaling pathway
